# Vogt-Koyanagi-Harada disease

Organism: Xenopus tropicalis
Source: Alliance of Genome Resources disease annotations
Evidence codes: IEA electronic annotation

An autoimmune disease that is caused by T helper cell mediated autoimmune attack of melanocytes resulting in inflammation of the inside of the eye, whitening of hair, skin pigment loss, and meningitis.

Associated genes (6):
- mhc2-daa (major histocompatibility complex, class II, DA alpha): implicated via orthology, IEA based on HLA-DQA1 (Hsa)
- stat4 (signal transducer and activator of transcription 4): implicated via orthology, IEA based on STAT4 (Hsa)
- mhc2-dab (major histocompatibility complex, class II, DA beta): implicated via orthology, IEA based on HLA-DQB1 (Hsa), HLA-DRB1 (Hsa)
- tnf (tumor necrosis factor): marker via orthology, IEA based on TNF (Hsa)
- itgb2 (integrin subunit beta 2): marker via orthology, IEA based on ITGB2 (Hsa)
- ifng (interferon gamma): marker via orthology, IEA based on IFNG (Hsa)

Identifier: DOID:12297
Synonyms: Harada's disease; uveomeningoencephalitic syndrome; uveomeningoencephalitides; Uveomeningoencephalitis; VKH Syndrome; VKH Syndrome (Vogt Koyanagi Harada)
Parent terms: is a autoimmune disease of skin and connective tissue; is a uveitis; is a syndrome; is a autoimmune disease of the nervous system
